Gene list: EPI-2046-1 (CTNNA2)
Species: Homo sapiens
Database: Harmonizome dataset NURSA Protein Complexes
Set type: protein complex
Association: protein-protein complex associations by identification of protein in complex recovered using IP-MS
Measurement: protein complex by immuno-precipitation followed by mass spectrometry

Genes (232):
DNM1L, ZNF175, TUBB3, MATR3, H4C1, DDX5, TUBA3E, DSG1, TOP1, NOP2, DDX39A, NHP2, AIP, EXOSC2, RPL27A, PTBP3, TUBB4B, NDRG1, TUBB7P, H2AZ2, APPL1, NONO, CDC5L, RPL7, RAB3GAP2,
MROH8, ENPP2, RPS25, TOP2A, ALS2, FRMPD3, TBL3, SYNCRIP, UBQLN1, DDB1, EEF1G, LRIT1, NPM1, EXOSC10, RPL10A, PCMT1, RPL27, DDX18, RPL31, EIF4A2, POLR1E, EXOC6, RPS13, TRIP13, RFC2,
TUBB, RPS9, HNRNPU, LRRC40, SFPQ, DHX9, RFC5, ELOB, TOP2B, ACTBL2, RPS18, RPL4, CKAP5, OSMR, CCT4, FRS3, METTL3, HSPA6, DHX15, H2BC10, DCD, CCT3, GTF2I, NUCLEOLIN, EIF2S1,
TUBA1C, CLCF1, LCN1, RBM15, DARS1, EPB41L2, RPS3A, PCBP2, MKI67, HSPA1B, HSPA1L, YWHAE, NOP56, KCNRG, RPL8, RPLP0, CDKL5, POLR2E, EXOSC1, RPS4X, RPL17, PGAM5, PDXDC1, DIAPH1, IARS1,
DDX21, HSPD1, RBM25, PCBP1, GAPDH, SLTM, SFN, HNRNPA2B1, JUP, RUVBL1, PLIN3, HSP90AA1, RPL22, PBRM1, SETD6, RPS23, EIF4A1, DKC1, IPO9, DSP, H2AC7, RPL3, RPL11, RPS16, ATP5F1B,
ACTG1, LMNA, TFE3, KPNA2, NUMA1, ACTG2, LDHA, SYNE2, CNOT1, RPL12, CNN2, RPS8, PZP, PLA2G4A, EXOSC4, ASAP2, TUBB6, EXOSC9, HSPB1, AHNAK, PCBP3, NUP93, RFC4, PFKP, EIF4A3,
CDK3, PRPF19, YWHAG, TUBB2A, MDC1, TUBA4A, CCT7, NAT10, SMARCA5, SCYL2, SLC46A3, EEF1A1, RPS14, GEMIN4, H1-2, POLDIP3, MTREX, CLASP1, SSUH2, PUM1, RPS2, ZEB1, TCOF1, POLR1A, GCN1,
MYL12B, MAD1L1, RBM39, CCT2, CCT6A, RUVBL2, RPL24, RPL21, RFC3, NUDC, RPL13, UBL4A, CCT8, FASN, CSE1L, CAST, MAGED2, MAP2K2, RPL14, AIFM3, CBLN4, FLNA, CLTC, BOD1L1, HSPA2,
ALYREF, EBNA1BP2, EEF1A2, VIM, HNRNPK, SPAG5, KIF13A, POLR1C, ETF1, WDR36, RFC1, NOLC1, EPRS1, PHGDH, CHODL, HSP90AB1, HSPA5, IPO5, HSPA1A, HDLBP, SEC31A, RPLP2, ATP6V1A, PARD6G, EXOSC6,
HSPA8, HP1BP3, MYH9, RPL7A, TKT, IQGAP1, RPS3
